# lethal congenital contracture syndrome 7

Organism: Drosophila melanogaster
Source: Alliance of Genome Resources disease annotations
Evidence codes: IEA electronic annotation

A lethal congenital contracture syndrome characterized by congenital distal joint contractures, polyhydramnios, reduced fetal movements, and severe motor paralysis leading to death early in the neonatal period that has material basis in homozygous mutation in the CNTNAP1 gene on chromosome 17q21.

Associated genes (1):
- Nrx-IV (Neurexin IV): implicated via orthology, IEA based on CNTNAP1 (Hsa)

Identifier: DOID:0061263
Synonyms: LCCS7
Parent terms: is a lethal congenital contracture syndrome
